Organism: Schizosaccharomyces pombe
Source: PomBase single-locus phenotype annotations

Genes whose perturbation gives this phenotype (3):
- lcf2 (long-chain-fatty-acid-CoA ligase): lcf2delta (deletion, cell growth assay) PMID:40424131
- ned1 (lipin, phosphatidate phosphatase Ned1): ned1-1 (amino_acid_mutation, Not assayed or wild type, cell growth assay) PMID:40424131
- ole1 (acyl-coA desaturase): ole1+ (wild_type, Knockdown, cell growth assay) PMID:40424131

Phenotype: FYPO:0008443
Identifier: FYPO:0008443
